PD051407
Homo sapiens, Probes & Drugs

Targets (9):
- F10 (coagulation factor X): biochemical pActivity 4.4
- F2 (coagulation factor II, thrombin): biochemical pActivity 4.64
- FURIN (furin, paired basic amino acid cleaving enzyme): inhibitor; biochemical pActivity 9.1; cellular pActivity 9.14
- PCSK1 (proprotein convertase subtilisin/kexin type 1): inhibitor; biochemical pActivity 9.12; cellular pActivity 9.12
- PCSK2 (proprotein convertase subtilisin/kexin type 2): cellular pActivity 6.51
- PCSK5 (proprotein convertase subtilisin/kexin type 5): inhibitor; biochemical pActivity 8.8; cellular pActivity 8.8
- PCSK6 (proprotein convertase subtilisin/kexin type 6): inhibitor; biochemical pActivity 9.22; cellular pActivity 9.22
- PCSK7 (proprotein convertase subtilisin/kexin type 7): cellular pActivity 5.21
- PLG (plasminogen): biochemical pActivity 5.22
